Organism: Homo sapiens
Source: Harmonizome dataset DisGeNET Gene-Phenotype Associations
Set type: phenotype
Association: gene-phenotype associations curated from genetic association studies
Measurement: genetic association by data aggregation from genome-wide association and other genetic association studies

Genes (104):
ABCC6 ABCC8 ACD AGXT ALDH3A2 AP5Z1 APOE APPL1 ASXL1 BAP1 BLK BRAF C1QTNF5 C4A CCR1 CDH3 CDK4 CDKN2A CDKN2B CEL COL11A1 COL2A1 CTLA4 CTNS DPM1
ENPP1 ERAP1 ERCC2 ERCC3 ERCC4 ERCC5 FAS FGFR1 GCK GNPTAB HADHA HBB HFE HLA-B HLA-DPA1 HLA-DPB1 HNF1A HNF4A IDUA IL10 IL12A IL12B IL23R INS KCNJ11
KIF11 KLF11 KLHL7 KLRC4 KRAS LETM1 MAPRE2 MC1R MCOLN1 MEFV MFSD8 MGMT MITF MLX MMACHC MT-ATP6 MTTP MYO5A NDUFAF1 NDUFAF3 NDUFB8 NDUFS2 NELFA NEU1 NEUROD1
NOD2 NSD2 PANK2 PAX4 PDX1 PEX7 PHYH PLOD1 POT1 PROS1 PRTN3 PTCH1 PTPN22 SAR1B SCO2 STAT3 STAT4 SURF1 TERF2IP TERT TINF2 TLR4 TMEM107 TREX1 TRIM32
TUBB TULP1 TXN2 UBAC2

Set: Retinopathy, Ctcae
Link: https://www.disgenet.org/browser/0/1/0/C1962966
